Organism: Homo sapiens
Source: DSigDB
Evidence: PubChem bioassay activity

Targets (7):
- BAZ2B (bromodomain adjacent to zinc finger domain 2B): Potency 79.4328 uM
- PPARG (peroxisome proliferator activated receptor gamma): EC50 8.1 uM
- PLK1 (polo like kinase 1): Potency 29.9349 uM
- NCOA1 (nuclear receptor coactivator 1)
- NCOA3 (nuclear receptor coactivator 3)
- NCOA2 (nuclear receptor coactivator 2): EC50 8.1 uM
- PHOSPHO1 (phosphoethanolamine/phosphocholine phosphatase 1)

Compound: 5-Phenyl-1,3,4-oxadiazole-2-thiol
